Compound: loperamide
Species: Homo sapiens
Database: DSigDB
Evidence: PubChem bioassay activity

Targets (10):
- MTOR (mechanistic target of rapamycin kinase): Potency 13.0918 uM; Potency 18.4927 uM
- STK33 (serine/threonine kinase 33)
- TDP1 (tyrosyl-DNA phosphodiesterase 1): Potency 6.6838 uM; Potency 8.4144 uM; Potency 9.7264 uM; Potency 23.715 uM
- AR (androgen receptor): Potency 26.6032 uM
- CYP19A1 (cytochrome P450 family 19 subfamily A member 1): Potency 26.6032 uM
- TSHR (thyroid stimulating hormone receptor): Potency 1.2589 uM
- CYP2D6 (cytochrome P450 family 2 subfamily D member 6 (gene/pseudogene)): Potency 0.0158 uM; Potency 10.0 uM; Potency 25.1189 uM
- PDE4B (phosphodiesterase 4B)
- TP53 (tumor protein p53): Potency 31.6228 uM
- CYP3A4 (cytochrome P450 family 3 subfamily A member 4): Potency 5.0119 uM
